Organism: Homo sapiens
Source: Harmonizome dataset GO Molecular Function Annotations 2023
Set type: molecular function
Association: gene-molecular function associations from curated gene annotations
Measurement: association by literature curation

Genes (141):
- ACE (angiotensin I converting enzyme)
- ADM (adrenomedullin)
- AGTR1 (angiotensin II receptor type 1)
- ARHGEF1 (Rho guanine nucleotide exchange factor 1)
- ARHGEF11 (Rho guanine nucleotide exchange factor 11)
- ARHGEF12 (Rho guanine nucleotide exchange factor 12)
- ARR3 (arrestin 3)
- ARRB1 (arrestin beta 1)
- ARRB2 (arrestin beta 2)
- BAMBI (BMP and activin membrane bound inhibitor)
- BBS1 (Bardet-Biedl syndrome 1)
- BICD1 (BICD cargo adaptor 1)
- C1QBP (complement C1q binding protein)
- CALCA (calcitonin related polypeptide alpha)
- CALCB (calcitonin related polypeptide beta)
- CCDC88C (coiled-coil and HOOK domain protein 88C)
- CCL19 (C-C motif chemokine ligand 19)
- CCL21 (C-C motif chemokine ligand 21)
- CCL25 (C-C motif chemokine ligand 25)
- CCL5 (C-C motif chemokine ligand 5)
- CCRL2 (C-C motif chemokine receptor like 2)
- CORT (cortistatin)
- CXCL12 (C-X-C motif chemokine ligand 12)
- DMBT1 (deleted in malignant brain tumors 1)
- DNAJA1 (DnaJ heat shock protein family (Hsp40) member A1)
- DNAJC14 (DnaJ heat shock protein family (Hsp40) member C14)
- DVL1 (dishevelled segment polarity protein 1)
- DVL2 (dishevelled segment polarity protein 2)
- DVL3 (dishevelled segment polarity protein 3)
- FCN1 (ficolin 1)
- FLNA (filamin A)
- FLNB (filamin B)
- FPR1 (formyl peptide receptor 1)
- FZD1 (frizzled class receptor 1)
- FZD7 (frizzled class receptor 7)
- GCG (glucagon)
- GHRL (ghrelin and obestatin prepropeptide)
- GIP (gastric inhibitory polypeptide)
- GNA11 (G protein subunit alpha 11)
- GNA14 (G protein subunit alpha 14)
- GNA15 (G protein subunit alpha 15)
- GNAI1 (G protein subunit alpha i1)
- GNAI2 (G protein subunit alpha i2)
- GNAI3 (G protein subunit alpha i3)
- GNAL (G protein subunit alpha L)
- GNAO1 (G protein subunit alpha o1)
- GNAQ (G protein subunit alpha q)
- GNAT1 (G protein subunit alpha transducin 1)
- GNAT2 (G protein subunit alpha transducin 2)
- GNAT3 (G protein subunit alpha transducin 3)
- GNAZ (G protein subunit alpha z)
- GPHA2 (glycoprotein hormone subunit alpha 2)
- GPHB5 (glycoprotein hormone subunit beta 5)
- GPR15LG (G protein-coupled receptor 15 ligand)
- GPRASP2 (G protein-coupled receptor associated sorting protein 2)
- GPRC5B (G protein-coupled receptor class C group 5 member B)
- GRK2 (G protein-coupled receptor kinase 2)
- GRK3 (G protein-coupled receptor kinase 3)
- HOMER1 (homer scaffold protein 1)
- HOMER2 (homer scaffold protein 2)
- HOMER3 (homer scaffold protein 3)
- HSPA1A (heat shock protein family A (Hsp70) member 1A)
- HSPA1B (heat shock protein family A (Hsp70) member 1B)
- HSPA8 (heat shock protein family A (Hsp70) member 8)
- INSL3 (insulin like 3)
- INSL5 (insulin like 5)
- ITGB4 (integrin subunit beta 4)
- LRP6 (LDL receptor related protein 6)
- MARCO (macrophage receptor with collagenous structure)
- MLN (motilin)
- MYOC (myocilin)
- NDP (norrin cystine knot growth factor NDP)
- NPB (neuropeptide B)
- NPFF (neuropeptide FF-amide peptide precursor)
- NPPA (natriuretic peptide A)
- NPW (neuropeptide W)
- NTS (neurotensin)
- OXT (oxytocin/neurophysin I prepropeptide)
- PACRG (parkin coregulated)
- PDCD6IP (programmed cell death 6 interacting protein)
- PDYN (prodynorphin)
- PENK (proenkephalin)
- PHB1 (prohibitin 1)
- PICK1 (protein interacting with PRKCA 1)
- PNOC (prepronociceptin)
- POMC (proopiomelanocortin)
- PPY (pancreatic polypeptide)
- PRKN (parkin RBR E3 ubiquitin protein ligase)
- PROK2 (prokineticin 2)
- PSMC5 (proteasome 26S subunit, ATPase 5)
- PTCH1 (patched 1)
- PTCH2 (patched 2)
- PTH (parathyroid hormone)
- PYY (peptide YY)
- REEP1 (receptor accessory protein 1)
- REEP2 (receptor accessory protein 2)
- RLN3 (relaxin 3)
- RNF43 (ring finger protein 43)
- RSPO1 (R-spondin 1)
- RTP1 (receptor transporter protein 1)
- RTP2 (receptor transporter protein 2)
- RTP3 (receptor transporter protein 3)
- RTP4 (receptor transporter protein 4)
- RTP5 (receptor transporter protein 5 (putative))
- RYK (receptor like tyrosine kinase)
- S100A14 (S100 calcium binding protein A14)
- S1PR1 (sphingosine-1-phosphate receptor 1)
- S1PR2 (sphingosine-1-phosphate receptor 2)
- SAA1 (serum amyloid A1)
- SDCBP (syndecan binding protein)
- SFRP1 (secreted frizzled related protein 1)
- STUB1 (STIP1 homology and U-box containing protein 1)
- TADA2A (transcriptional adaptor 2A)
- TAFA5 (TAFA chemokine like family member 5)
- TUB (TUB bipartite transcription factor)
- TULP3 (TUB like protein 3)
- USP20 (ubiquitin specific peptidase 20)
- USP33 (ubiquitin specific peptidase 33)
- USP4 (ubiquitin specific peptidase 4)
- UTS2B (urotensin 2B)
- WNT1 (Wnt family member 1)
- WNT10A (Wnt family member 10A)
- WNT10B (Wnt family member 10B)
- WNT11 (Wnt family member 11)
- WNT16 (Wnt family member 16)
- WNT2 (Wnt family member 2)
- WNT2B (Wnt family member 2B)
- WNT3 (Wnt family member 3)
- WNT3A (Wnt family member 3A)
- WNT4 (Wnt family member 4)
- WNT5A (Wnt family member 5A)
- WNT5B (Wnt family member 5B)
- WNT6 (Wnt family member 6)
- WNT7A (Wnt family member 7A)
- WNT7B (Wnt family member 7B)
- WNT8A (Wnt family member 8A)
- WNT8B (Wnt family member 8B)
- WNT9A (Wnt family member 9A)
- WNT9B (Wnt family member 9B)
- XCL1 (X-C motif chemokine ligand 1)
- ZNRF3 (zinc and ring finger 3)

Gene set: G protein-coupled receptor binding
Interacting selectively and non-covalently with a G-protein coupled receptor. (Gene Ontology, GO_0001664)
Link: http://amigo.geneontology.org/amigo/term/GO:0001664
